Organism: Homo sapiens
Source: Harmonizome dataset DisGeNET Gene-Disease Associations
Set type: disease
Association: gene-disease associations curated from genetic association studies
Measurement: genetic association by data aggregation from genome-wide association and other genetic association studies

Genes (35):
- ATF1 (activating transcription factor 1)
- CKAP4 (cytoskeleton associated protein 4)
- E2F1 (E2F transcription factor 1)
- ETFA (electron transfer flavoprotein subunit alpha)
- EWSR1 (EWS RNA binding protein 1)
- FOXO3 (forkhead box O3)
- FUS (FUS DNA/RNA binding protein)
- GFAP (glial fibrillary acidic protein)
- HMGA2 (high mobility group AT-hook 2)
- IL6 (interleukin 6)
- INSM1 (INSM transcriptional repressor 1)
- KLF17 (KLF transcription factor 17)
- MDM2 (MDM2 proto-oncogene)
- MMP8 (matrix metallopeptidase 8)
- MMP9 (matrix metallopeptidase 9)
- MUC1 (mucin 1, cell surface associated)
- MYC (MYC proto-oncogene, bHLH transcription factor)
- OGT (O-linked N-acetylglucosamine (GlcNAc) transferase)
- PBX1 (PBX homeobox 1)
- PBX3 (PBX homeobox 3)
- PLAG1 (PLAG1 zinc finger)
- POU5F1 (POU class 5 homeobox 1)
- RPE65 (retinoid isomerohydrolase RPE65)
- S100A1 (S100 calcium binding protein A1)
- S100B (S100 calcium binding protein B)
- SDC1 (syndecan 1)
- SMARCB1 (SWI/SNF related BAF chromatin remodeling complex subunit B1)
- SRF (serum response factor)
- SS18 (SS18 subunit of BAF chromatin remodeling complex)
- SYT1 (synaptotagmin 1)
- TBX1 (T-box transcription factor 1)
- TLE1 (TLE family member 1, transcriptional corepressor)
- TP63 (tumor protein p63)
- UVRAG (UV radiation resistance associated)
- VGLL1 (vestigial like family member 1)

Set: Myoepithelioma
A sweat gland neoplasm that is composed_of outgrowths of myoepithelial cells from a sweat gland. (Human Disease Ontology, DOID_2661)
Link: https://www.disgenet.org/browser/0/1/0/C0027070
